# regulation of long-term neuronal synaptic plasticity (GO:0048169)

Organism: Drosophila melanogaster
Source: FlyEnrichr library GO Biological Process GeneRIF Predicted zscore
Set type: genes predicted for the term from their co-expression with genes already linked to it

Genes (61):
- unc-104 (uncoordinated-104)
- chn (charlatan)
- rdgB (retinal degeneration B)
- Dap160 (Dynamin associated protein 160)
- futsch (futsch)
- wnd (wallenda)
- Galphao (G protein alpha subunit o)
- stmA (stambha A)
- shi (shibire)
- tay (tay bridge)
- Sik2 (Salt-inducible kinase 2)
- inaE (inactivation no afterpotential E)
- Rab3 (Rab3)
- Ggamma1 (G protein gamma subunit 1)
- Lrrk (Leucine-rich repeat kinase)
- Plc21C (Phospholipase C at 21C)
- rut (rutabaga)
- repo (reversed polarity)
- dlg1 (discs large 1)
- Mef2 (Myocyte enhancer factor 2)
- Hs3st-A (Heparan sulfate 3-O sulfotransferase-A)
- cpo (couch potato)
- 5-HT2B (5-hydroxytryptamine (serotonin) receptor 2B)
- bchs (blue cheese)
- comt (comatose)
- Aplip1 (APPL-interacting protein 1)
- Synj (Synaptojanin)
- Lar (Leukocyte-antigen-related-like)
- siz (schizo)
- Pka-C1 (Protein kinase, cAMP-dependent, catalytic subunit 1)
- rg (rugose)
- Syn (Synapsin)
- Cow (Carrier of Wingless)
- Oamb (Octopamine receptor in mushroom bodies)
- Ace (Acetylcholine esterase)
- ewg (erect wing)
- sgg (shaggy)
- lap (like-AP180)
- Shal (Shaker cognate l)
- RhoGAPp190 (Rho GTPase activating protein p190)
- csw (corkscrew)
- ps (pasilla)
- Sema1a (Semaphorin 1a)
- Ten-a (Tenascin accessory)
- Nf1 (Neurofibromin 1)
- pum (pumilio)
- Rbp (RIM-binding protein)
- Nlg2 (Neuroligin 2)
- Dab (Disabled)
- nSyb (neuronal Synaptobrevin)
- par-1 (par-1)
- Syt4 (Synaptotagmin 4)
- CASK (CASK)
- Syt1 (Synaptotagmin 1)
- Appl (beta amyloid protein precursor-like)
- bun (bunched)
- Cadps (Calcium-dependent secretion activator)
- Rbfox1 (RNA-binding Fox protein 1)
- Actbeta (Activin-beta)
- wit (wishful thinking)
- AGO1 (Argonaute-1)
